# ZNF595 (zinc finger protein 595)

Organism: Homo sapiens
Source: TFLink, small- and large-scale evidence

Targets (110):
ADAP2, ADAT2, ARMH3, AURKAIP1, C17orf75, CCNC, CCNL1, CD8A, CDH1, CDK5RAP1, CFAP20, CKB, CNTD1, COA3, COX6B1, CPNE8, CTTNBP2, CYP1A1, DAPL1, DCP1A, DMAP1, DNAH14, DSTYK, DTD1, EFNA3,
EIF2B3, ENTPD8, FAM228B, FRA10AC1, GBA1, GIN1, GLIPR1L1, GLRX5, GPSM3, GSTCD, GSTK1, HACD3, HEATR1, HRCT1, HROB, IGFLR1, INTS12, INTS14, KRTDAP, KYAT1, LRRC8A, LSM14A, MAP2K5, MASP2, MAST2,
METTL9, MICB, MITD1, MRPL24, MRPL30, MTF2, MTMR9, NCBP3, NOLC1, NSL1, OXCT1, PAFAH2, PDXK, PEX3, PLEKHG1, PPIP5K2, PSPH, PTP4A2, PTPRG, RAB30, RBBP5, RCAN2, REX1BD, RPL37, RPTOR,
SEC22B, SELENOH, SF3A3, SF3B6, SHMT2, SLC24A1, SLC39A11, SMAD6, SMG7, SMG8, SMIM26, SPEF2, SSBP1, ST3GAL6, STAT3, SUPT5H, SVOP, SYNPO2, TARS2, TATDN3, TCEA2, TEFM, TRIM41, TVP23B, VPS25,
VPS51, VRK1, ZFP69B, ZMPSTE24, ZNF155, ZNF221, ZNF233, ZNF461, ZNF540, ZNF689
